AZ13705339
Homo sapiens, Probes & Drugs

Targets (8):
- FYN (FYN proto-oncogene, Src family tyrosine kinase): biochemical pActivity 7.35
- LCK (LCK proto-oncogene, Src family tyrosine kinase): biochemical pActivity 7.44
- LYN (LYN proto-oncogene, Src family tyrosine kinase): cellular pActivity 7.51
- PAK1 (p21 (RAC1) activated kinase 1): biochemical pActivity 9.52; cellular pActivity 7.23
- PAK2 (p21 (RAC1) activated kinase 2): biochemical pActivity 8.86
- PRKCQ (protein kinase C theta): cellular pActivity 8.15
- SRC (SRC proto-oncogene, non-receptor tyrosine kinase): cellular pActivity 7.03
- YES1 (YES proto-oncogene 1, Src family tyrosine kinase): biochemical pActivity 8.4
